Organism: Homo sapiens
Source: ChEA3 tissue library, pancreas
Content: genes co-expressed with the factor in samples of this tissue

Co-expressed genes (300):
ZNF490, ZNF101, TMEM116, ABRAXAS1, SCAI, WHAMMP3, ZBTB37, KIAA0586, GPALPP1, EFCAB5, INPP5B, ZNF527, ZNF19, OR7D2, DZANK1, RNF125, ZNF383, AP4S1, ZNF766, ZNF382, ZNF347, FCAR, ZNF557, USP8, ZNF674,
SLC1A6, XPNPEP3, ZNF891, TPM3P9, AGO3, PDE6A, NMNAT1, BCLAF3, TTC16, ZNF234, MTPAP, ORC4, ZNF8, ZNF529, HERC2P5, LRRC57, ESR2, MTRNR2L8, PARGP1, HYKK, RP1L1, MRPS17P1, ZNF793, DFFB, ZC3H8,
AMD1P4, TSEN2, HERC2P8, ZNF283, ZNF675, ZNF713, CFAP97D1, LRCH3, SHISAL2A, TCEANC2, ZNF345, SEPTIN7P2, KIF6, ZNF141, ZFP14, ZNF765, LILRA2, ZNF665, EFCAB6, RP11-111M22.2, OPHN1, TIGD1, ADGRD2, PTGES3L, PUS7L,
ATP6V0A2, ZNF37A, POU5F2, PCDHGA8, CCL16, DDHD1, TAF8, EVI5, RP11-551L14.4, RP11-226E21.4, GSG1, FAM241A, DNAI4, C2orf92, TRAPPC2, ZC3H12D, MDM4, CHRM5, NPHP1, NCBP3, FER, CCDC180, SHPRH, BRWD1, METTL6,
ZNF619, ZNF280D, CCDC30, DRC8, AK9, CYP4F8, ZNF791, ZNF250, MTO1, FBXL20, PGBD2, TSPAN10, RNF115, ZNF549, ZNF605, ZNF426, LRIG2, CCDC66, NANOG, ZRANB3, ZNF788P, PPP5D1P, ASB3, MBD5, SUGT1,
CNKSR3, ZNF587B, IFT38, CYSLTR1, PLCD4, FAM227A, TRNT1, UBXN2A, CRYBB2P1, MDS2, CA5B, L2HGDH, LDHAL6CP, WHAMMP2, TMEM45A, HRG, KPNA5, USP33, LY9, TYW5, MYCBPAP, N4BP2L2, ZNF506, ZNF169, SFXN2,
HELB, METTL8, RPP14, ZNF419, MORC4, SRARP, MPHOSPH9, ZNF556, NPAP1, ZNF480, TPTE2P2, ZNF470, ASPA, AC073333.1, ZNF611, RPS6KA5, IFT81, SCIMP, NUBPL, OPRM1, ASB18, GTF2IP7, WDPCP, GNRHR2, STRC,
AC073065.3, ATP9B, ZNF37BP, ZNF660, RBM28, SFT2D2, ZNF814, ZBTB8B, KLHL6, IRAK1BP1, ZNF774, MPV17L, SIGLEC10, ZNF586, ODF2L, FBXW12, TMEM78, ALDH8A1, IDO2, CA5A, DNAAF1, OLA1P3, CFAP74, NIBAN3, LCLAT1,
SULT1B1, PIK3C3, RNFT2, NPAT, GABPB2, SPN, DRAXIN, ZNF442, SIRT5, PCDHGA6, PCDHA9, FGGY, ANKRD36BP2, GYG2P1, AF111168.1, RP11-307A17.2, ABHD1, HINFP, TCF23, ZNF829, BLOC1S6, FAR2, SCML4, C12orf76, WDR93,
SAG, SMAD2, RYR3, EFCAB12, ZNF430, SENP5, ZC3H14, ZNF7, PLEKHD1, IL12RB1, FAM186A, FBXO24, CEACAM22P, RP11-449H3.3, POLR1HASP, C4orf36, PHC3, CYP8B1, ATP1A4, ZNF264, ACSBG1, EFCAB11, ZNF273, KCNG4, ZNF121,
PSPN, SLC4A5, CDKL5, INKA2, RP11-497H16.7, LPO, RPAP2, GLIPR1L2, TMEM266, SDCCAG8, DMAC2L, CCDC122, PRSS40A, CTCFL, FRK, KCTD19, ACKR2, MEGF11, CACNB4, CTD-2206N4.4, USHBP1, ELF2, ZNF70, AC017081.1, AC017081.3,
DCDC1, RP11-1023L17.1, MLANA, CSPG4P12, WFDC1, ZNF445, PARP15, ZNF431, RP11-153M7.3, FSIP2, S100PBP, ZNF585B, MTRNR2L6, NOPCHAP1, ZC3H6, CCDC27, FAM9C, RFTN2, ZNF519, AC004076.7, LDHAL6A, PPIP5K2, NMUR1, TMEM212, ADGRE2

Transcription factor: ZNF225 (zinc finger protein 225)
